# intracellular part (part 2 of 3)

Organism: Homo sapiens
Source: Harmonizome dataset LOCATE Curated Protein Localization Annotations
Set type: cellular component
Association: protein-cellular component associations from low-throughput or high-throughput protein localization assays
Measurement: association by data aggregation

Any constituent part of the living contents of a cell; the matter contained within (but not including) the plasma membrane, usually taken to exclude large vacuoles and masses of secretory or ingested material. In eukaryotes it includes the nucleus and cytoplasm. (Gene Ontology, GO_0044424)

Genes, continued:
ST3GAL2, TMPRSS3, GK, NOL4, NUP85, GPS1, ZNF512B, IGHMBP2, LAMTOR2, MLYCD, NUCB2, GRB2, PLCD3, SNX7, ING1, STMN4, STYK1, TAF6, ZNF326, HIPK1, CDS2, OSBPL9, TIMMDC1, RHOF, DYRK1B,
GTPBP1, KTN1, MCM2, ABCA7, SNX13, WDR89, TOM1, MOB3A, LSM5, ARPC5, HPS4, CYP27B1, PMEPA1, BZW1, G6PD, ZNF43, BET1L, CYP46A1, CARD8, PLD1, TRIP6, NCDN, PPP3CA, NUDT2, ZNF621,
ATP5MC1, ZNF451, AKAP12, MTA3, BTBD10, ARSB, PSMB9, CYP3A43, EN2, CHMP2A, VAPA, MED14, CTDP1, DHX37, ACOT8, SP7, SRSF11, ABRA, SNX27, KGD4, MECP2, UBE2N, CORO7, AUP1, LPIN3,
HSP90B1, SMARCA2, RAP1A, NUP54, TIMM8A, PCDHA2, ASPH, SDHA, DDX23, POP1, MAD2L1BP, PITPNC1, TP53I3, SCAMP5, GCK, SNURF, TXLNA, CDCA7L, CD274, ST8SIA3, ODC1, TOP1MT, CPT2, BTRC, ARPC3,
MYO6, NDC1, DSN1, PRC1, SUFU, KAZN, TCF20, CACNA1B, TENM4, SRP19, HNF4G, KCNIP1, PJA2, ABAT, SH2D5, CAMTA1, ITGA2, PRDX5, MAF, TEAD1, ACAT2, NEK8, CEL, AP1M2, CAB39,
PRDM4, ACY1, AIMP1, VAMP7, PLIN2, MYO5B, AHNAK2, DEFB1, ATF1, SOX15, SOS2, VPS41, LRRC8C, GLA, DAZ1, BCAS3, LYPLA1, PAK1, FIP1L1, PNKD, ADAM12, PGAM2, LETM1, ELOA2, KBTBD4,
IRF4, SLC25A15, SF3B5, HSPA8, XPO1, OSR2, SON, PITX1, NDUFA8, CHST4, AKR1C1, MOV10, ZNF160, HK1, ZNHIT3, FAIM2, PSMD2, STK3, SEPTIN5, ASB1, THOC2, WARS1, UBE2K, LOC344382, ADAM10,
NFIX, SLTM, HPGDS, SF1, CORO1A, HERC1, PPP1R14B, SPHAR, RPS24, TXNL1, ZBTB39, PAIP2, DEAF1, MAP3K8, PRKRIP1, BUB1B, ZNF561, CLC, CLK2, APOC1, HSD17B4, PIP4K2B, BNC1, SLC32A1, COPS3,
SMAD1, ODF1, KRT81, SSBP3, GALNT10, ENKD1, B3GAT3, MMADHC, DOC2A, KMT2C, BLTP3B, CNOT4, PRSS27, PTPN11, RPAIN, NGRN, IQCE, SMAD4, IRX4, TRIM23, RAB5B, ZNF362, KRT87P, LMAN1, PFKL,
RABGGTA, PPP4R3A, ARHGEF3, XRCC1, DDX52, CD93, TRERF1, SPRR1A, MRFAP1, PLEKHA1, PCMT1, DDX28, CPNE1, WFS1, BARHL2, ZBED1, PSMA3, TTC8, DIAPH2, IRF2, ME1, EED, DDX56, TMEM50A, NUP42,
NAIP, H1-4, CRYAB, SLBP, ZKSCAN7, EXOSC2, FASTKD4, SGK1, TPX2, PAN3, OXR1, PRICKLE2, TOB1, SPG21, CHTF18, IPMK, CIZ1, ALKBH1, ADNP, CDCA7, ELL, RAB6D, MOB2, KCNN3, EXT2,
PRDX6, PEMT, KLHL7, GDI2, PHLDA2, SQLE, DDN, ARL3, SF3B1, SMARCD1, EXOC8, NKX2-8, UPK1B, CSTF2T, C19orf53, RPL8, TNNT2, DERL2, SEC14L1, ABCE1, CPT1C, ZFP41, SCGB1A1, LIG3, ST3GAL1,
ZNF664, H4C7, CASP3, GINS2, MYCBPAP, DMBT1, HS6ST1, MYH6, PPA2, CRK, DALRD3, CTSL, CSRP1, AGAP2, CEBPZ, HOXA2, RCL1, PPFIA4, CAMK2G, MKI67, PI4K2A, DMXL2, POLG, EDNRB, HMMR,
SAP18, TCEAL5, XPOT, SREK1, DNASE1L1, CYP4Z1, ZNF616, AJUBA, NME8, SLC26A9, PDHX, ACAD9, ZFP3, CUL2, RAB3B, DEFA4, PPL, ATP6V1E1, ADCYAP1, KCNN1, SLK, SRGN, RPLP1, PIGO, CYFIP2,
SLC10A7, ZWINT, PTPRN, CFAP91, NRP1, DDI2, SSX3, STAT3, CRP, ST3GAL6, KMO, CHRNG, RPN1, PSMC6, SALL1, EEF1B2, EIF6, CYLC2, KCNIP4, FBXO3, AADAT, SEMA4F, EEF2K, ARID3B, VDAC2,
DGCR6L, COPB2, EIF4EBP1, HLCS, SLC25A1, ZNF274, STK11, POLR3K, HLA-DMB, IFNB1, UGT1A1, RFX4, MEF2C, CETN3, TUBE1, MED21, FBXO31, MIER1, MIB2, PMF1-BGLAP, BHLHE22, TP53INP1, ZNF506, NAT2, ATF5,
CCDC184, RPS6KA1, STX8, POM121L9P, FCAMR, MYL10, UXS1, SDHC, PNMA2, SSBP4, KLK6, FXR2, NEUROG3, APOA5, DDX4, NTHL1, RHOJ, ISCA1, RPL3, HOMER2, OPA3, KIF2C, SOHLH2, RNF130, MT4,
ME3, PPP6C, FASTK, AGBL5, GPR143, SYCP2, ARF5, ZFP37, MYOD1, FBXL16, GLIPR2, RBM11, PNPLA2, MTA2, AQP5, CHERP, ERN2, ASCC2, COX6A2, ZNF483, RO60, M6PR, EPB42, HSF2BP, GET1,
PKD1, TRIM22, TBC1D1, HNRNPA2B1, CDC25A, TCF21, GSC2, CCL11, KRT37, POLR2L, ZNF491, HSCB, OBI1, PRDX4, ST13, RC3H2, LCN2, DNAJC10, JPH2, DLX6, SPATC1, MRPL44, LMNA, PAOX, MTSS1,
ZBTB9, ZXDA, TERF1, RASA1, MRC2, PLCE1, PDS5B, MTIF3, GGA3, ZNF215, L2HGDH, PRMT3, PER3, SCG3, ANKFY1, NAV3, MYH9, ZSCAN16, CDC42EP2, IFIH1, MAML3, SUDS3, PDE6G, SRSF5, NBEA,
TLE4, CIITA, TPTE2P2, SGTA, SV2B, B4GALT5, SOAT1, NDFIP1, RERG, ANKRD37, PRPS2, SERPINB6, GPN1, ATG4D, ZNF16, CBLB, SORBS2, CD3G, NUP62, MTMR2, PRSS21, GEMIN7, CNNM1, CDC23, ATP5MJ,
GADD45B, DDX47, MAPK9, HDGF, CRH, MYH10, RAB5A, NKX6-2, MAST3, RREB1, SCD5, CASP8, GEM, ZNF468, IDH1, CHST9, SIRT5, PIGK, OSBPL6, GTF2A2, ADAM19, PITX2, PRMT2, MIDN, GALNT12,
SYNRG, PKN1, RAB11FIP5, ZKSCAN2, GCNT2, CASK, FARP2, HES4, TNPO2, ATPAF1, LRIG2, PAPOLA, DDX3X, VILL, CGGBP1, MYOM2, GNA11, CEBPA, SRPRB, PLCD1, TBCB, GOLM1, DUX3, ARG1, AGO3,
CADPS2, BCAR1, LMBR1L, PEDS1-UBE2V1, UBE2J1, ADSS2, THAP2, FCGRT, HAUS7, PCBD2, DRC3, LCLAT1, RTN4IP1, GOLGA5, PARP3, GEMIN6, NT5C1B, POMT2, P2RX4, PCDHAC2, GPRASP1, CCNA1, HSPB9, BCAT1, BEX4,
HOXB9, UBE2D3, NGDN, ZNF526, OPRK1, ZNF37A, LANCL2, MTMR1, DYRK2, PPP1R7, ZNF207, RLF, HPRT1, PLA2G6, DDO, ABCB6, STAU1, POMT1, ENTPD5, ARHGAP4, ZNF818P, PSMD5, MAGI3, GZMB, FXR1,
SCML2, LIMA1, RBL2, NUDT21, CACNA1F, RNF13, MTHFD1, PRDM5, TMSB4X, GRIN1, NELFCD, FRMD5, SCARB2, HASPIN, ATP5F1B, CA10, SLC39A7, MTCH1, GNLY, AUH, LY6G5B, MTX2, KBTBD8, NCALD, GTPBP3,
RNF38, MIF, SPEN, H3C15, MTCP1, FANCF, METAP1D, CLTC, NOL6, NR1D2, MYT1, TNFRSF10C, DNTTIP2, GZF1, UNC50, UTP11, POLA1, TPT1, APBA2, ASH1L, PRKY, DLD, IL1RN, ZNF226, DMBX1,
SNX2, TAF1B, TFAP2A, CARHSP1, MEX3B, ZNF558, GKN1, UTP3, TATDN2, MAP2K6, PCDHA12, FKBP2, CNOT1, ACOX3, EID2, NOL10, DNPH1, CRELD1, MTMR4, C1QTNF6, IRAG2, MAGEC1, LHB, GYS2, CEP20,
TUBA1B, SCAF11, SLC1A1, RALGPS2, DGKD, MPP3, AQP2, USP39, CILK1, AFG3L1P, GAS7, TRPM3, FNBP1, COPS7A, TPST1, CREB1, ZFP36, SMN1, GADD45A, TRNT1, SIPA1, KCNN2, DYNC2LI1, TADA3, RAI1,
NBPF3, CENPA, SKAP2, TRAPPC11, PTPN4, ATE1, NQO2, ACTR10, ORC3, NUP93, HOXD9, NOL7, ERBIN, TRAPPC8, SEMA3B, PANK2, NSG1, CDK20, GUK1, PRMT5, MS4A3, NDUFAF1, TCL6, CRMP1, ARX,
MME, CCDC9, H2AC11, SLC25A35, ETNPPL, ZSCAN2, FOXD4, SETBP1, RRP9, HNRNPA1L3, CCDC88A, FGF2, PPP2R5E, MTARC2, PLCG1, H2AC14, TAPBP, PRPSAP1, IER5, MAPK7, HEPN1, IER3IP1, CDCA8, EBF1, SGK3,
ELP3, RBMY1GP, DDX54, CLTA, ZNF346, SNAPC3, DDX51, SULT2A1, MOXD1, MPI, SLC2A11, GSTT2, SLC2A13, CCDC86, NPTX1, PREX2, CORO1C, HOXA4, PCDHA4, SGMS2, SERPINA3, STEAP2, YARS1, RBMXL2, CCAR2,
DCLRE1C, YBX2, DAPP1, MID1, BST2, ZNF747, NAT10, BPTF, RAB29, TOR1AIP1, MRPL52, MAPK8IP3, SERPINB3, PEDS1, NLRP3, ASXL1, FUT3, BHLHA15, NME4, CREM, GHRHR, MED6, NEURL1, SLC35C1, NME1-NME2,
KRAS, GTF2A1L, CAMK4, ITGA10, TAF10, BARD1, MLLT3, NONO, FOXRED1, GNAO1, AGR3, HOXC4, FGL1, PHTF2, DDB2, UHRF2, HSPA1A, PJA1, RTN1, MTPN, EEF1AKMT3, ALDH18A1, RAD51, STRADA, KDM5D,
GABARAPL1, CPNE3, MAPKAPK3, GNG12, NUDT16L1, PICK1, MBD5, HMOX1, COPS7B, SLC1A5, GK2, CTTNBP2NL, PTPN2, KRT3, TYK2, JAZF1, ZNF786, KLK10, UQCRC2, PSEN1, SMARCAL1, DNM3, TNNI2, ATP5F1C, KLC1,
HPCAL4, CBX4, HDAC3, ATMIN, NBR1, RIPK3, PIGA, UBE2H, ATG3, PPARA, SAC3D1, LTK, RABEP2, TARBP2, RAB33B, CAPN15, SCUBE1, ABTB1, CD40, KNTC1, WASL, ATP7B, OTUD7B, ISG15, YIPF6,
FAM156A, RAN, SYCP3, MRPL17, RPS6KA2, BTG2, TUBB3, MUL1, ME2, BHLHE23, FCF1, ARNT, ZSCAN29, PTPN12, MECR, ELMO1, FBXL4, IFT172, NSD1, CSNK2A1, KIAA1191, PHF7, UMPS, HMX2, MRPL36,
THAP9, ARF2P, NUBP2, PCBP4, DEK, PPP4R1, DMAP1, IKBKE, OTX1, UBQLN1, SULT1B1, ZMYM2, SLC10A3, RTKN, PARL, CDKN2A, SERF2, MYEF2, CD151, HIBADH, STARD3NL, CYP11B1, FDX1, MRPL27, RPS14,
BLK, PBX1, FGFRL1, HESX1, S100A8, SUZ12, NISCH, APBB3, GFER, MRPL32, BBS1, AIFM1, VPS36, OVOL1, ENTPD7, PRPH, BHLHE40, CLIC3, ALKBH3, COX15, MRPL38, DDX39B, PHF19, COX6C, PRKCB,
SAG, CFAP52, IKZF1, SLA2, RNF34, TCEA1, PRKCQ, RPS6, MYO1D, FIG4, CRYGC, MYO1C, PTPN9, RAB11FIP4, SPRY2, MIOS, ZNF662, MAEA, CHST2, ARL4A, HERPUD1, MAB21L1, RAB2B, TANK, STRN4,
ADI1, MLLT6, PXT1, DEDD2, CHPF, NDUFC2, ADCY5, TOMM40, ARHGEF7, ETV6, FRG1, PPIC, LBR, ABR, MTHFS, TLR1, DIS3, BOLL, SLC14A2, H2BC1, PRPF19, MRPL55, SNTB2, NANOG, LPIN1,
ORC4, POLR2J, DBNDD2, GBF1, TSHR, IGBP1, STX18, CDKL2, ACP5, SKAP1, NDUFA2, LUZP1, ISG20L2, SSH2, BDP1, SPI1, VRK1, ZMYND11, MTG2, GRK2, TRIM8, ST18, ZNF276, ACSL6, NMNAT1,
GTF3C3, NDUFA6, LCOR, CBFA2T3, AKAP9, P4HTM, CDC42EP1, SCFD1, HAL, POLR2B, THAP6, CAPRIN2, UCHL3, SOCS7, ACYP2, XPNPEP2, LIMCH1, FANCA, PARN, SETD2, RIF1, ACER1, SLC30A5, MAGI1, KRIT1,
SHFL, SIL1, GOLGA3, ANP32E, RBMY1D, BBX, GRK6, RBMS1, INPP5D, GSPT1, ANPEP, RABEPK, PWP1, NUSAP1, RPS6KA5, POLR2K, AADAC, CDC25C, CASP1, TG, ZC3HAV1, HAUS1, USH1C, N4BP2, DPP7,
NDUFB10, HDAC10, CD14, NTRK1, ALDOB, MBD1, RNF180, GMPR2, TPRKB, TIGD6, FPGS, TM9SF2, ZMYM4, PIM3, IPO11, CASP14, SACM1L, HMGXB4, UBE3A, HARS2, SYNCRIP, SLX9P1, MRM2, MYL12B, DNAJB6,
TSC1, MTFR1, MAP1A, BNIP2, SCP2, PPM1K, TUBGCP4, BBS4, NPRL2, TMOD2, NSD2, CBR1, FOXA1, PAX6, CLEC4D, HELQ, PTPN5, PPP4R3B, HSFY2, DPH1, BAX, CCNE1, SFTPB, CHMP3, PTP4A1,
MYL6, NVL, PCDHA6, MGST3, AFG3L2, FHIT, ZFP62, USP25, CCS, MUC1, CACNB3, TCAIM, KANSL1, HINFP, POLR2C, ONECUT1, ARHGAP33, TP53BP1, COIL, RSF1, PIK3R5, APOL3, GMFB, NAGA, CDC37L1,
RAB1B, HPSE, NR5A2, DAZAP1, NARF, MRPL48, CMAS, B3GNT5, PDRG1, PDLIM2, UBE2D2, MPHOSPH9, SETD7, STAMBPL1, CRTC1, BCL2L2, ACTR6, GC, CSDE1, ESRRG, AGPAT4-IT1, UNG, NEUROD4, DNAJA2, ANXA4,
RAB6C, DAPK2, PRPF18, TBX15, POLG2, DCAF7, SLC37A3, FBXO21, HLA-DOB, GATAD2A, DAPK3, MAOB, ARFGAP3, SLC25A22, ZNF79, TRIM9, DUSP10, VCX2, MRPL1, CENPF, EIF5, SPIN2B, CETN2, DBP, ELAVL1,
PSME2, ARHGAP39, LYZL2, FXYD3, SGIP1, KCNJ8, RANGAP1, ALDH1A3, G3BP2, PDGFRA, GRM8, PDE7A, SLC29A2, CEBPB, EXOC4, ZNF219, GNAS, STRADB, TDP1, ATP5MC3, NT5DC1, RAD50, IFIT2, TERF1P5, PRKCG,
RBBP6, IFIT1, RALA, STXBP1, NQO1, MRPL51, MAPRE2, ACD, CD63, DET1, GINS4, FOXP1, SCG5, DLG3, CLIP1, SF3A1, PSMB5, TOM1L1, ERG28, QSOX2, PRKX, PACS1, HCFC1, HMGB3, TOPORS,
NCKIPSD, CAPSL, CNIH4, SLC2A8, ATRIP, TOP1, PTK6, RANBP2, TFAP2B, SPOUT1, CAV1, TBX6, TRIM73, ARID2, PARD6G, STAT5B, MAPT, RBMY1A1, ZKSCAN8, RAB9A, KCNV1, DAP, PKP2, TRAPPC2, MAST1,
FUS, KLF6, EOMES, TJP2, TNFSF13, ATF2, ELN, UCP1, PDPR, ITPA, APOM, NAA38, VPS45, SMG6, ATR, SPAG6, P3H2, CEACAM6, IGLL1, RSAD2, MED1, CNDP2, CDK5RAP2, AGAP1, EWSR1,
INPP4B, ZCWPW1, RANGRF, GOSR1, KPNA6, INTS7, CACNB2, CHRNA6, BIN3, TCF3, MINPP1, PKM, PAGE1, BNIP3L, NRGN, HAAO, ENTPD6, RPRD1A, HSPB8, CCNK, GCNT1, ST3GAL3, SLC39A1, RAPGEF4, GATA3,
NR6A1, GEN1, TESK1, ZMAT2, DTNA, PIK3R1, AAGAB, CTSV, NKRF, DHODH, ATOH1, CLIC5, AVP, MXD4, DCPS, GART, HEY1, CUL9, CKAP5, TNIK, DOCK2, SMG1, TBX3, NEK9, SLC25A13,
TUT7, CARD6, KCTD11, MYC, CSTF1, BCL11A, PCYT1B, PASD1, COPB1, CHAF1A, LOC81691, PINX1, COPG1, TIMM17B, EXOC1, SENP6, MSI2, GTF3C2, TKTL2, GNS, NXN, TACC1, OSGIN2, STX16, AIM2,
TRAF3IP2, RHOBTB2, TOR3A, ZNF835, MCC, CUL3, CHMP2B, BABAM2, TAF12, PHOX2A, PNMA1, CEP89, OTC, SLC6A4, ACSL1, OAS3, PA2G4, PDIA6, GRIK1, USP44, DMRTB1, PPP1R14C, FXYD2, TRPV4, H2AJ,
NHLRC1, TRAPPC10, ZNF320, DCLK1, FAM50A, BRPF1, ABCD4, HDAC5, EIF2A, GSTM3, JUN, ZNF382, KMT5B, PAK6, SMOX, SMAD3, SPPL3, MROH8, ZNF524, BIRC2, VKORC1, PFKFB1, TGFBR3, AKAP6, DRD1,
A4GNT, MAGI2, ICE2, ALDH5A1, ARMC2, RASL10A, ZBTB24, HK2, PPIE, THRA, PIK3C2G, PQBP1, IMMT, HPCAL1, ELOVL4, DMAC2L, OLIG1, NDN, S100A2, EPB41L4B, TAF1C, RPL23A, MFGE8, DECR1, ONECUT2,
HEXA, TMSB4Y, SOCS5, MAP4K3, SEC24B, HMBOX1, FTSJ3, NR4A1, MED23, ZC3HC1, BRAF, SIX2, SULT1A2, PALS1, HEATR1, PIAS4, ATRX, DACH1, ST6GALNAC1, CDC27, RNF11, ELF2, MED22, ZNF354B, PRKAR2B,
SOD1, NFKBIE, ACAD11, GOLGA8B, ARHGEF12, SEPTIN8, KRT83, IRX5, DYNC1I2, TCEAL1, GPATCH3, ADARB1, DDX46, LDHD, BID, PAPOLB, GSX2, ISL2, MEFV, CDK7, ST8SIA4, SNRPF, ZNF2, MINK1, B3GALT4,
MAPK4, GABPB1, MAFA, FBXL5, SNX17, SPNS1, NDUFA5, LSM3, CALCOCO2, CSK, RAD54B, TBX20, ERO1A, RPL28, PRKCI, AK1, EDEM1, ZP4, RAD17, INTS11, KLF12, FBXO30, NOL3, CCIN, RBBP8,
APRT, DUSP5, WDR36, FDFT1, GPRC5A, QARS, B3GALT1, JAK1, LYAR, PDC, REXO4, MRPL9, THAP12, PIK3CG, NGB, IPO5, PAICS, EDF1, LGALSL, TSSK2, SSH3, CTDSP2, RBBP4, ZFP82, BSPRY,
POLE4, B3GNT4, SRR, CAMK2A, EIF4G1, POLR2A, DHX38, SNX18, FOLH1, RAB22A, NFE2L3, MACROH2A1, TREX1, MOGS, NOP10, TMUB2, LAMP2, AGK, GBP3, PAK2, CTAG1B, ZFAND3, HSP90AA1, CALML3, IFT122,
DFFA, NUDT14, SPIN2A, POLI, CRTAP, YAF2, PDCD2, SRD5A2, CTSH, RSPH1, FOXK1, SDCBP, TLCD3B, CA9, AP4E1, REXO2, ZRANB1, MRPS23, PRKAR1B, INSR, TFB2M, STRBP, PDCD6IP, TMEM117, DLX2,
POGLUT2, BDH2, NUMB, CABP4, SLIRP, SNAPC1, ATP7A, DTD1, ARHGAP8, PSENEN, MAPK1, AK2, ADCY3, EDARADD, VAV3, FAS, FOXB1, ZNF282, SS18L1, VDAC1, EVL, CKMT1A, GLE1, SIRT1, AKAP13,
DBF4, MAMDC4, CARD10, AXIN1, ZMYND8, KCNAB3, CREBZF, ABCD2, INTS14, CELF5, PPP2R2A, PDZRN4, OCIAD1, NELFE, UBE2D1, MTRF1, CDK2, PIGZ, AGPS, ROR1, ST6GAL1, SENP2, PLCB2, GRIA2, CLPP,
TP73, SELE, RPL31, PDE11A, VDAC3, H4C16, ZIC1, FBP1, ANXA11, SLC4A2, NELFA, CCM2, PPP2R5C, MKLN1, PSMD9, RALGAPA2, VAMP8, CRIP3, CRYBA4, NPM2, RUNX1T1, ANK3, SMARCA4, CSDC2, FGFR1,
GNAQ, MRPL24, MRPL37, FNDC5, CITED4, MARCKS, RNF19A, ELMO2, RHOC, APH1B, RAB39B, HOXA6, ACTR1A, DFFB, RAX2, SLC25A3, ATP5F1A, SUPT16H, ETV5, GRIPAP1, H2BC15, XRRA1, PPP4C, OAS1, BMAL1,
ANAPC11, BLM, ATP6V1B2, HMGN5, KEAP1, MUSTN1, OTP, WASF3, PRKG1, RNF20, PRDM9, EMD, DST, SOCS1, SHANK2, PARP2, TSHZ1, CCAR1, ARL13B, GAS2L1, SUMO3, MAPK13, NTAN1, COX7C, CAT,
TSFM, MOAP1, ACO1, CHRM2, CASC3, PPP1R13B, TCL1A, KMT2A, RPS19BP1, EPS15, MRNIP, GSTT1, DBF4B, CD74, IDUA, CELF1, ETHE1, RPL18, CELSR2, CENPE, UBE2J2, RDH11, RIPK1, MAP4, ZRANB2,
MAN1B1, DACT1, GTF2IRD1, HES7, FKBP3, FUT9, ZXDB, COPS6, MTFMT, KCNC3, SLC26A8, AFF4, INCENP, CHKA, TMA16, ZNF33A, MIER3, NOVA1, LMAN2L, C19orf47, CDK2AP1, TXN, AGFG1, TBL1Y, SUV39H1,
BIRC3, EPOR, RPL26, MRPS11, CLEC11A, ILKAP, EIF4H, ARID4B, DHCR7, CDC6, STAM2, CPEB2, MRPL15, HM13, TAL1, TGFA, PTPN21, ODF2, ATP2A2, ETFB, AGGF1, CRISPLD2, PTPN13, PAX2, RRP8,
TRIM38, AFF1, ZNF92, NAE1, ZNF132, REV1, SACS, MVP, MRPL13, TUBGCP5, ATM, JMJD7-PLA2G4B, PDGFRB, AKAP14, SMAD9, GLOD4, STAR, ARR3, IGF2BP3, SRSF7, SMC1B, IL6ST, ZNF622, CFTR, PROP1,
TRIM40, MCTS1, NFS1, DNAH5, SERPINB10, ARHGEF1, RPS27, ACTN2, RELN, DPAGT1, IRF8, DMTF1, FHL5, PITPNB, RAVER1, NHS, ZNRF2, INMT, HERC3, UQCR11, KRTAP4-1, ZNF772, ZNF709, NDUFV3, TSC22D3,
CEMIP, NRSN2, TRIM54, KCNJ11, ZNF592, STXBP2, ACACB, MKNK2, POLD3, HSD3B2, SLN, MAP3K3, NEDD8, ZNF385D, ORC2, RNH1, SGCB, CORO2B, ZNF14, KPNA3, ACLY, PLA2G4F, TRIM68, RPS3, TOP3A,
NRIP1, SYNE2, TBL2, COLEC10, FOXF1, PRKD3, ID2, TLE3, CCNL1, COX7A2L, PPP2R2B, HNRNPF, KCNK4, COX7B2, EMG1, CHIA, LPIN2, MAP6, P2RX2, FABP3, NAA10, RAD51C, COX7B, GPAT3, ACAA1,
BARX2, STC1, KIF1C, BZW2, BLZF1, MED16, FBXL18, ALDH1L1, BRCC3, FAM193A, CCNT1, B4GALT2, ANKRD1, PPP2R3A, OIT3, SEPTIN6, PTGS2, H1-10, CTSG, HSPA4, CAP1, SEPTIN10, BAHCC1, ASCL1, NUTF2,
CDC123, BNIP3, CNGB1, KHK, ATG16L1, FPR1, ZNF205, DIO1, CA2, SOX3, PRRC2C, OTUD7A, BMAL2, ZNF343, TAF15, KRT18, ARHGEF6, HMGN1, EIF2S2, FUBP3, PSMD11, CPSF1, STARD6, ESRP2, AMACR,
MAN1A1, CDC5L, KAT14, TSPYL2, RPL7, INTS10, ASB6, MRPS26, PSMA4, NR1H3, DRC4, WHRN, WBP4, TAF8, PPP1R12B, NMT2, SMARCA1, KLF9, FHDC1, SNAP25, HIVEP3, DDX24, MLLT1, ALPI, BCL2L10,
SERPINB5, ABHD14B, MED25, SYN3, FAAH, SCAMP1, ZNF552, LLGL1, DPYSL3, RBBP5, ATP4A, HOXA5, FGF1, CDK9, CDKN2B, PHYHIPL, SLC25A23, EBF2, IRF1, PAXBP1, EIF5B, MRRF, THRB, ALDH9A1, RAPGEF5,
ZNF595, CDY2B, TBCE, SRM, LMTK1, SLC25A18, EHMT1, MYO1F, SNAI2, SNRPD3, CCNB2, JPH3, CBX3, ARAF, OSBPL10, GAL, TRIM27, CD99L2, TMEM14B, FUT6, NCBP1, KMT2B, DEDD, GOT1, YTHDF3,
PKP4, CYP4F8, DGCR6, CHST12, KIN, DNTT, PNMA8A, CFL2, CSNK1A1, PKP3, NUP160, MEIS3, DKC1, SLF1, COMMD7, PLK4, MLX, SSH1, CDKN3, SPCS2, ELANE, CDS1, TMLHE, NR2C2AP, WEE1,
ALDH3A1, ZNF793, ACADVL, PCK2, MAP2K1, DAB2, TBL1XR1, PDE4B, SMPX, ZBTB17, MT-ND4L, TUT4, LHX1, FKBP4, FSCB, EEF1A1, TCP1, ATP5F1D, HLA-A, HLA-DRB5, SUMF2, ZNF136, MAPRE3, NFIC, CCDC110,
H6PD, CIP2A, PSEN2, CARD14, KAT2B, TEAD3, ECPAS, LTB4R, RASGRP3, NEK6, SEMG2, RNF115, LAT, GOLGA4, TGFBR2, MSMB, CLMN, ZNF264, MESD, ADSS1, OAZ1, PPFIBP1, DPP8, TDRD7, ARSG,
POLE3, MAN2A2, NFATC2, SOX4, AKAP3, VIM, LCP2, USF1, ID3, PPP1R9A, NUP98, TP53RK, CEP152, RBM34, YARS2, RNF24, PLSCR3, SKIC2, PLRG1, BCLAF1, SNRNP200, DDX18, HDAC1, CDK11B, MRPL43,
ABCA2, SRRM2, FYTTD1, MANF, NPHP1, TIFA, RYR1, EMSY, UPF1, NME1, PAK4, CYTH1, MRPL10, TAF13, SPTBN4, HSH2D, AHDC1, CCNH, POLB, RGS6, CD1E, PLAGL2, DYNC1I1, AARS1, EXOSC4,
CCND3, DNM2, ZNF571, AGMAT, SSBP1, MGST1, BCL2L15, ESR2, ADK, SBF2, SNW1, OSTM1, TMTC2, ECI2, CFL1, SLC31A2, CNMD, PTPN7, CELF4, PPP1CB, CSNK2B, TLCD4, ADAMTS1, NCOA6, ARF4,
KIF21A, ZBED4, GTPBP4, CLK3P1, SMARCB1, ADPRH, LGALS3, IFT88, STAU2, RFXAP, POU3F1, NCOA2, NACA, ALAD, PRIM1, TNP2, ETV2, BIN1, FKBP9, XPO6, ACRV1, APPL2, CIB2, CLCC1, PMS2,
CSTB, RNASEL, MMRN1, GLUL, DYNC1LI1, STUB1, STIM2, SYVN1, STX5, GANC, GLI2, CCL20, MED27, MUC16, HOXA1, LHX6, NUDT12, JKAMP, SMPD1, GTF2H5, MIS18BP1, WRNIP1, SLC30A9, IRF2BPL, CDKL1,
BCL6, FYRD1, BNC2, GNAI1, ERCC4, TCTN3, CCT8, VSX1, VCX3A, POU2F1, RAD9B, COG4, SLC17A5, ORC1, RBM12, TCP10L, API5, SNRK, TADA2A, MARCHF9, FLNC, ATG10, ZHX3, RNF111, IRX2,
SPATA7, HSPD1, LRCH4, ZCCHC2, SUPT3H, GDPGP1, SERTAD1, DNAJB2, LOC101930241, USF2, ANKRD11, ATP5IF1, MYBBP1A, ECHS1, PDLIM5, CLK3, NUP188, TFB1M, SSX9P, U2AF1, CISD2, LGALS4, PPP1R10, KRT8, ADIG,
NAGPA, TGM3, POLR2G, PUS1, HOXC13, DGKG, UNC119, SHMT1, CALU, PRSS33, MGAT4D, PCNA, NAT1, ARL6IP5, ASF1B, ERH, SP1, LOX, GSC, EHD3, TDRD3, CDC42BPB, PRPF8, ATXN2L, NPC2,
PITX3, PBX4, HNRNPR, PCM1, ID1, APOL5, SDAD1, RAB4A, LBX1, TRMT1L, LTB, ARAP3, ASH2L, TRAPPC6B, TAP2, LCTL, SV2A, BPY2B, SAR1A, RARG, NUP107, RASGRP2, PGPEP1, FAM9C, DNMT3A,
MSL3, PHYKPL, CYP39A1, ALOX15B, CBX2, ZNF816, KAT6A, SNX9, AGBL2, SLC9A3, MOB4, SLC25A24, RARS1, VPS18, SRPX2, OPLAH, DNAJB9, SPTBN5, BPIFB4, EML1, TMED3, H2BC11, TP53BP2, PMP2, DUOXA2,
TAF5L, BUB3, HLA-DOA, RBM14-RBM4, TADA1, ARID1B, FABP5, NEFH, TFF1, VMAC, PMF1, MAP2K4, PRKAA1, ATXN10, CTNNBL1, H4C1, CSF1R, LIN9, CREG1, ABHD11, APC, ANXA5, SLC8B1, AGTPBP1, NOS2,
SF3B2, ACSL3, EIF4EBP3, HNRNPA1, URB2, TAF4, ZFYVE16, CASP9, MOCS3, SMU1, STAT2, SALL2, ABCG5, HNRNPLL, ZNF471, RNF40, HS2ST1, TMEM8B, VMA21, CTSS, RHOT2, SYNE1, RAPSN, TUBB, NDRG3,
FAM133B, MTR, TNK2, TIMM23, STRAP, ESCO1, HDAC8, TRIM46, ATF6, NDUFS7, XPO5, XRCC5, HNRNPM, FRAT1, BRD7, RPP38, TNNT1, PCNT, BMP6, SCAND2P, CERKL, COQ7, MCM4, SERPINB2, EML2,
ACER2, APTX, SIRT3, RNF114, OSBPL5, PCBP1, CASKIN1, SIX1, BRD2, SLC9A8, RHOT1, ASGR1, TPM1, HDAC11, SEBOX, TSNAXIP1, TRIM7, FOXC1, KCNG3, PRLR, TMX1, DPPA3, TGIF1, ACOX1, SEL1L,
ASCL3, EGLN3, HSP90AB1, GBP2, ITGB3BP, RIN1, GSTZ1, EHD1, ARHGEF11, CALCOCO1, ITM2A, COQ5, MRPL18, TRIP13, RABEP1, ZNF596, CDK4, DRAP1, LDB2, SAMSN1, TASP1, XAGE1B, SENP1, CSNK1E, ZNF763,
TRMU, ERCC1, IQCN, CTSK, PLP1, ANKS3, MAL, TSPO, BCKDK, PCP2, MIDEAS, ELOA, SAR1B, INVS, A1CF, NREP, VPS39, NEK5, PLK1, LMOD1, DPM2, GALNT14, RBP2, HIF3A, UBASH3A,
NRM, WASF1, PCBP2, SNX14, USP1, CTNND1, RRP7A, HDGFL3, DSP, NDST1, ARPC4, VAMP2, NAXE, EIF2S1, JAKMIP1, TUBA3C, NSMCE3, WDFY3, TBL3, ZNF26, HNRNPH1, MSH2, FAM194C, MKX, FZD9,
YWHAB, ZIC3, CYP2C9, ARL1, WDR3, BCL2L14, KRT15, POLM, CYP4F11, SPC24, LINGO4, ARHGAP17, EXTL1, SORD, CTSA, HOXB3, PTP4A3, CRAT, CACNB4, MRPL46, CADPS, DDC, PDIA3, FLI1, SEC11A

Link: http://locate.imb.uq.edu.au/searchpages/HumanGO:0044424.shtml
